# mucin granule

Organism: Xenopus tropicalis
Source: Gene Ontology annotations
Aspect: cellular component
Evidence codes: IBA biological aspect of ancestor

A secretory granule that contains mucin.

Genes annotated directly (1):
- vamp8 (vesicle associated membrane protein 8): is active in, IBA

Identifier: GO:0098594
Parent terms: is a secretory granule
